Organism: Homo sapiens
Source: Enrichr library Rare Diseases GeneRIF ARCHS4 Predictions
Set type: genes associated with a disease
Resource: https://www.ncbi.nlm.nih.gov/gene/about-generif

Genes (200):
SERPINE1, TRIO, FERMT2, FLNA, FOXD1, SEC61A1, PXDC1, FKBP10, SHC1, FN1, LRRC32, RPS6KA2, OSMR, MYLK, COL6A1, NID2, CD109, CCN2, TGFBR2, PXN, ADAMTS2, NID1, LOXL1, ADGRL4, WNT5B,
COL4A1, ELK3, MMP2, COL6A2, MXRA8, ITGA5, CDH5, PRSS23, PDLIM7, GNAI2, ITGB5, SMTN, NT5E, SCARF2, TUBB6, TRAM2, CHPF2, NEK7, EVC, ARSJ, TIMP2, ROBO4, LAMB1, FRMD6, ADAM9,
MYH9, COL5A1, TIE1, IGF2R, PVR, NTN4, EXT2, ATP2B4, RRAS, ACVRL1, ADGRA2, SPARC, CD151, LAMB2, PLOD1, EPG5, BCL6B, GAS6, NDST1, AFAP1L1, DDR2, STC2, PDCD1LG2, TGFB1I1, ADAMTSL1,
CALU, LOX, LAMA4, HDLBP, CAPN2, DAB2, CALD1, FBN1, POFUT2, AHNAK, ANXA5, LOXL2, EHD2, LTBP2, IGFBP7, LMNA, SEC24D, THBS1, CD93, GJA4, RCN3, PLXND1, TLN1, CRIM1, LGALS1,
PXDN, MICAL2, ABL1, ANO6, TGFBI, LASP1, IGFBP4, BGN, EXT1, TPM4, CCN1, IL6ST, SPOCD1, LAMC1, LATS2, MSN, AFAP1, CAV1, MARVELD1, MYOF, VCL, ACTN4, SYDE1, COL5A2, ZNF469,
GALNT10, PARVA, PDGFRB, FNDC3B, CCDC80, GPX8, LMO7, COL6A3, HEG1, ECE1, SH2B3, EMILIN1, CCND1, RHOC, ADAMTS12, ITGA11, ZYX, SLC12A4, PECAM1, HSPG2, NOTCH2, TRIP12, RAI14, CDC50A, FBLIM1,
AC090094.1, PCDHGB5, GNG12, LRP1, PALM2AKAP2, TAGLN, COL4A2, ANTXR2, CDH11, ABI3BP, EFEMP2, WDR1, PEAR1, CAVIN1, ENG, ITGB1, NIBAN2, JCAD, COL1A1, NRP1, FOXL1, DLC1, KANK2, ACTN1, ARHGEF17,
ARHGAP31, CREB3L1, MCAM, LTBP1, MYL9, COL12A1, MYO1C, BMP1, RAB11FIP5, VIM, CLMP, BDNF, SELENON, KIRREL1, PTPN14, MMP14, VASN, FSTL1, CKAP4, GREM1, CLIC4, CD248, TNFRSF10D, SERPINH1, MRC2

Gene list: Chylothorax congenital
